GO term: anterograde axonal transport of mitochondrion
Species: Gallus gallus
Database: Gene Ontology annotations
Description: The directed movement of mitochondria along microtubules in axons away from the cell body and towards the presynapse.
Identifier: GO:0098957
Synonyms: anterograde axon transport of mitochondria
Parent terms: is a anterograde axonal transport; is a axonal transport of mitochondrion
Aspect: biological process
Evidence codes: IBA biological aspect of ancestor; IEA electronic annotation

Genes annotated directly (2):
- LOC107050879 (kinesin heavy chain): involved in, IEA
- KIF5B (kinesin family member 5B): involved in, IBA
